protein transport within lipid bilayer
Homo sapiens, Harmonizome dataset GO Biological Process Annotations 2015

The directed movement of a protein from one location to another within a lipid bilayer. (Gene Ontology, GO_0032594)

Link: http://amigo.geneontology.org/amigo/term/GO:0032594
Set type: biological process

Genes (7):
- RFTN1 (raftlin, lipid raft linker 1)
- CD24 (CD24 molecule)
- CLIP1 (CAP-Gly domain containing linker protein 1)
- TSC2 (TSC complex subunit 2)
- REEP2 (receptor accessory protein 2)
- ATP1B1 (ATPase Na+/K+ transporting subunit beta 1)
- ITGB1 (integrin subunit beta 1)
